# pulmonary valve anulus

Organism: Mus musculus
Source: Alliance of Genome Resources curated wild-type expression
Aspect: anatomical structure

Genes expressed here (4):
- Fmod (fibromodulin): (TS28, immunohistochemistry) PMID:24272803
- Lum (lumican): (TS28, immunohistochemistry) PMID:24272803
- Bgn (biglycan): (TS28, immunohistochemistry) PMID:24272803
- Dcn (decorin): (TS28, immunohistochemistry) PMID:24272803

Identifier: EMAPA:37420
Parent terms: is a heart anulus fibrosus; part of pulmonary valve
